gga-miR-6613-3p
Gallus gallus, miRDB v6.0

Method: targets predicted by MirTarget, scored from 50 to 100; a score above 80 is most likely real

Predicted targets, score 80 to 90 (60):
- RAB43 (RAB43, member RAS oncogene family)
- ZNF280D (zinc finger protein 280D)
- ZNF106 (zinc finger protein 106)
- CCDC92B (coiled-coil domain containing 92B)
- RC3H1 (ring finger and CCCH-type domains 1)
- TEX9 (testis expressed 9)
- PURG (purine rich element binding protein G)
- KCNJ6 (potassium inwardly rectifying channel subfamily J member 6)
- ITPKA (inositol-trisphosphate 3-kinase A)
- TFDP2 (transcription factor Dp-2)
- PNPLA4 (patatin like phospholipase domain containing 4)
- ZBTB20 (zinc finger and BTB domain containing 20)
- RASGEF1C (RasGEF domain family member 1C)
- RUFY3 (RUN and FYVE domain containing 3)
- KLHL11 (kelch like family member 11)
- SDCBP (syndecan binding protein)
- PSTPIP1 (proline-serine-threonine phosphatase interacting protein 1)
- VEGFRKDRL (vascular endothelial growth factor receptor kdr-like)
- LOC426193 (tetratricopeptide repeat protein 38)
- DNM1L (dynamin 1 like)
- TPBG (trophoblast glycoprotein)
- DCAF10 (DDB1 and CUL4 associated factor 10)
- EIF4E (eukaryotic translation initiation factor 4E)
- PPM1M (protein phosphatase, Mg2+/Mn2+ dependent 1M)
- AMMECR1L (AMMECR1 like)
- GUCY1A2 (guanylate cyclase 1 soluble subunit alpha 2)
- PHB2 (prohibitin 2)
- EEF1AKMT1 (eukaryotic translation elongation factor 1 alpha lysine methyltransferase 1)
- MTMR3 (myotubularin related protein 3)
- TFRC (transferrin receptor)
- RNF152 (ring finger protein 152)
- TMEM271 (transmembrane protein 271)
- TCF7L2 (transcription factor 7-like 2 (T-cell specific, HMG-box))
- RBM33 (RNA binding motif protein 33)
- RIN3 (Ras and Rab interactor 3)
- FAM149A (family with sequence similarity 149 member A)
- MRPS31 (mitochondrial ribosomal protein S31)
- XKR6 (XK related 6)
- YWHAG (tyrosine 3-monooxygenase/tryptophan 5-monooxygenase activation protein gamma)
- SYTL5 (synaptotagmin like 5)
- HACD3 (3-hydroxyacyl-CoA dehydratase 3)
- GPR146 (G protein-coupled receptor 146)
- DDX3X (DEAD-box helicase 3X)
- PHETA2 (PH domain containing endocytic trafficking adaptor 2)
- H3-3B (H3.3 variant histone B)
- AKAP1 (A-kinase anchoring protein 1)
- KAT6B (lysine acetyltransferase 6B)
- SHISA6 (shisa family member 6)
- TMEM200A (transmembrane protein 200A)
- PDK4 (pyruvate dehydrogenase kinase 4)
- GPR141 (G protein-coupled receptor 141)
- RASSF7 (Ras association domain family member 7)
- CYB5B (cytochrome b5 type B)
- PRICKLE2 (prickle planar cell polarity protein 2)
- PLK4 (polo like kinase 4)
- BPIFB2 (BPI fold containing family B member 2)
- INO80D (INO80 complex subunit D)
- HIPK3 (homeodomain interacting protein kinase 3)
- MAPK10 (mitogen-activated protein kinase 10)
- NEK9 (NIMA related kinase 9)

Predicted targets, score 90 to 100 (18):
ABCC5, AK2, ANP32E, ASB3, C5orf24, CAMK1D, CD34, FAP, GAS7, HPS3, KCNS3, MED13, MMADHC, MYH11, NME5, PPM1A, TAFA1, TMCC1

Transcript models since retired from RefSeq, score 80 or more (64):
NM_204666 XM_004934455 XM_004938302 XM_004941878 XM_015272930 XM_015272932 XM_015272934 XM_015272935 XM_015272939 XM_015273097 XM_015273987 XM_015273997 XM_015274672 XM_015276240 XM_015279986 XM_015281287 XM_015281291 XM_015281666 XM_015282378 XM_015283376 XM_015283496 XM_015284690 XM_015285073 XM_015285569 XM_015285939
XM_015286723 XM_015286805 XM_015286807 XM_015287106 XM_015287107 XM_015287751 XM_015288548 XM_015288554 XM_015288555 XM_015288556 XM_015288706 XM_015290532 XM_015290534 XM_015290535 XM_015290536 XM_015290537 XM_015290538 XM_015290539 XM_015290540 XM_015290541 XM_015291560 XM_015291561 XM_015291915 XM_015292491 XM_015293255
XM_015293256 XM_015293257 XM_015293258 XM_015294155 XM_015294156 XM_015294839 XM_015294840 XM_015294841 XM_015294842 XM_413733 XM_415304 XM_419232 XM_426211 XM_426667
